Gene list: PMC3280254-pone.0031015.s013.txt--ABL1 ABL1
Species: Homo sapiens
Database: Enrichr library Rummagene kinases
Study: PMC3280254
Set type: gene sets mined from supplementary tables of open-access papers
Resource: https://rummagene.com/

Genes (130):
ACP1, ACTA1, ACTB, ACTC1, ACVR1, ANK1, ANK2, APP, ARF6, ARHGAP1, ATP2A2, ATP5F1C, ATR, AURKB, BAD, BCL2L1, BRCA1, BTK, CA2, CALM1, CAMK1, CAMKK2, CASP3, CAT, CBR1,
CD4, CD44, CDH1, CDK14, CDK2, CDKN2A, CELSR1, CREB1, CSNK1E, CSNK1G1, DCTN1, DHX9, DMTN, DRD3, DYNLL1, ECHS1, EGF, EGFR, EPB41, EPB41L3, EPB42, ERBB2, FGFR1, FYN, GAPDH,
GHR, GRB2, GRIA1, GSK3B, HCLS1, HSPA1A, HSPA9, HSPB1, HSPD1, IGF1R, ITPR1, ITPR3, KPNB1, KRAS, LIMA1, LRRC59, MAPK1, MAPK14, MAPT, MPP1, MYH10, MYH9, NCAM1, NCK1, NFASC,
NONO, NRAS, PCMT1, PDPK1, PDPK2P, PEBP1, PIK3R1, PIP4K2A, PLK3, PPP3CB, PPP3CC, PRKCB, PRKDC, PSAP, PSMB5, PTPRC, RAB37, RAB3C, RAC1, RB1, RDX, RIMS1, RIMS2, RPS3A, RPS6KA3,
S100A11, SETD4, SLC8A3, SMAD3, SNRNP200, SNRPD2, SNX3, SPTA1, SPTAN1, SPTB, SPTBN1, SRP9, SYN1, TEC, TGFBR1, TMOD3, TP53, TPM1, TPM2, TPTEP2-CSNK1E, TTN, TUBA4A, TUFM, TXN, XPO1,
YWHAB, YWHAE, YWHAG, YWHAH, YWHAQ
